Organism: Homo sapiens
Source: Rat Genome Database disease ontology annotations
Evidence codes: IAGP association of genotype and phenotype

Genes annotated directly (4):
- C3 (complement C3): IAGP PMID:19899988
- DCT (dopachrome tautomerase): IAGP from ClinVar
- HTRA1 (HtrA serine peptidase 1): IAGP from ClinVar PMID:16199547; IAGP PMID:20157352; IAGP from ClinVar PMID:30068478 | severity, IAGP PMID:19796758 | susceptibility, IAGP PMID:18207215; IAGP PMID:18436811; IAGP PMID:19933195
- MC1R (melanocortin 1 receptor): IAGP from ClinVar

Shown not to apply (1):
- CFB (complement factor B): no association, IAGP PMID:19899988

Disease: age related macular degeneration 7
An age related macular degeneration conferred by variation in the HTRA1 gene on chromosome 10q26.
Identifier: DOID:0110019
Synonyms: ARMD7
Parent terms: is a age related macular degeneration
